mitochondrial outer membrane permeabilization
Xenopus tropicalis, Gene Ontology annotations

The process by which the mitochondrial outer membrane becomes permeable to the passing of proteins and other molecules from the intermembrane space to the cytosol as part of the apoptotic signaling pathway.

Identifier: GO:0097345
Synonyms: mitochondrion outer membrane permeabilization; MOMP
Parent terms: is a positive regulation of mitochondrial membrane permeability involved in apoptotic process; part of apoptotic signaling pathway
Aspect: biological process
Evidence codes: ISS sequence or structural similarity

Genes annotated directly (1):
- rhot2 (ras homolog family member T2): acts upstream of or within, ISS
